oxidoreductase activity, acting on paired donors, with incorporation or reduction of molecular oxygen, NAD(P)H as one donor, and incorporation of one atom of oxygen
Mus musculus, Gene Ontology annotations

Catalysis of an oxidation-reduction (redox) reaction in which hydrogen or electrons are transferred from NADH or NADPH and one other donor, and one atom of oxygen is incorporated into one donor.

Identifier: GO:0016709
Parent terms: is a monooxygenase activity; is a oxidoreductase activity, acting on paired donors, with incorporation or reduction of molecular oxygen
Child terms with annotated genes: N,N-dimethylaniline monooxygenase activity (9); kynurenine 3-monooxygenase activity (1); nitric-oxide synthase activity (3); 4-nitrophenol 2-monooxygenase activity (1); trimethylamine monooxygenase activity (4); ketosteroid monooxygenase activity (10); albendazole monooxygenase activity (1); hypotaurine monooxygenase activity (3); anandamide epoxidase activity (15); F-actin monooxygenase activity (3); 3-demethoxyubiquinone 3-hydroxylase (NADH) activity (1)
Aspect: molecular function
Evidence codes: IBA biological aspect of ancestor; IDA direct assay; IEA electronic annotation; IMP mutant phenotype; ISO sequence orthology; ISS sequence or structural similarity; NAS non-traceable author statement

Genes annotated directly (13):
- Coq6 (coenzyme Q6 monooxygenase): enables, IMP (part of ubiquinone biosynthetic process) PMID:30737270
- Coq7 (demethyl-Q 7): enables, IMP (part of ubiquinone biosynthetic process) PMID:11716496; IEA
- Cyp26a1 (cytochrome P450, family 26, subfamily a, polypeptide 1): enables, ISS; ISO
- Cyp26b1 (cytochrome P450, family 26, subfamily b, polypeptide 1): enables, ISS; IEA; ISO
- Cyp4f14 (cytochrome P450, family 4, subfamily f, polypeptide 14): enables, ISO
- Cyp4f15 (cytochrome P450, family 4, subfamily f, polypeptide 15): enables, ISO
- Cyp4f40 (cytochrome P450, family 4, subfamily f, polypeptide 40): enables, ISO
- Fmo1 (flavin containing monooxygenase 1): enables, IEA
- Fmo13 (flavin containing monooxygenase 13): enables, IEA
- Gm4847 (predicted gene 4847): enables, IEA
- Mical1 (microtubule associated monooxygenase, calponin and LIM domain containing 1): enables, IDA PMID:23911929; IDA PMID:26935886; ISS; IBA; 2 more
- Mical2 (microtubule associated monooxygenase, calponin and LIM domain containing 2): enables, IDA PMID:23911929; IDA PMID:23927065; ISS; IBA
- Mical3 (microtubule associated monooxygenase, calponin and LIM domain containing 3): enables, ISS; IBA

Complexes and other annotated entities (1):
- CoQ biosynthetic complex: enables, NAS PMID:28927698

Further genes annotated to more specific terms (36):
- Akr1c12 (aldo-keto reductase family 1, member C12)
- Akr1c13 (aldo-keto reductase family 1, member C13)
- Akr1c14 (aldo-keto reductase family 1, member C14)
- Akr1c18 (aldo-keto reductase family 1, member C18)
- Akr1c19 (aldo-keto reductase family 1, member C19)
- Akr1c20 (aldo-keto reductase family 1, member C20)
- Akr1c21 (aldo-keto reductase family 1, member C21)
- Akr1c6 (aldo-keto reductase family 1, member C6)
- Akr1cl (aldo-keto reductase family 1, member C-like)
- Akr1d1 (aldo-keto reductase family 1, member D1)
- Cyp2b10 (cytochrome P450, family 2, subfamily b, polypeptide 10)
- Cyp2b13 (cytochrome P450, family 2, subfamily b, polypeptide 13)
- Cyp2b19 (cytochrome P450, family 2, subfamily b, polypeptide 19)
- Cyp2b23 (cytochrome P450, family 2, subfamily b, polypeptide 23)
- Cyp2b9 (cytochrome P450, family 2, subfamily b, polypeptide 9)
- Cyp2d10 (cytochrome P450, family 2, subfamily d, polypeptide 10)
- Cyp2d11 (cytochrome P450, family 2, subfamily d, polypeptide 11)
- Cyp2d12 (cytochrome P450, family 2, subfamily d, polypeptide 12)
- Cyp2d22 (cytochrome P450, family 2, subfamily d, polypeptide 22)
- Cyp2d26 (cytochrome P450, family 2, subfamily d, polypeptide 26)
- Cyp2d34 (cytochrome P450, family 2, subfamily d, polypeptide 34)
- Cyp2d40 (cytochrome P450, family 2, subfamily d, polypeptide 40)
- Cyp2d9 (cytochrome P450, family 2, subfamily d, polypeptide 9)
- Cyp2e1 (cytochrome P450, family 2, subfamily e, polypeptide 1)
- Cyp3a13 (cytochrome P450, family 3, subfamily a, polypeptide 13)
- Cyp4x1 (cytochrome P450, family 4, subfamily x, polypeptide 1)
- Fmo2 (flavin containing monooxygenase 2)
- Fmo3 (flavin containing monooxygenase 3)
- Fmo4 (flavin containing monooxygenase 4)
- Fmo5 (flavin containing monooxygenase 5)
- Fmo6 (flavin containing monooxygenase 6)
- Fmo9 (flavin containing monooxygenase 9)
- Kmo (kynurenine 3-monooxygenase)
- Nos1 (nitric oxide synthase 1, neuronal)
- Nos2 (nitric oxide synthase 2, inducible)
- Nos3 (nitric oxide synthase 3, endothelial cell)
